# camera-type eye development

Organism: Danio rerio
Source: ZFIN single-gene phenotypes, by affected structure or process
Aspect: biological process

The process whose specific outcome is the progression of the camera-type eye over time, from its formation to the mature structure. The camera-type eye is an organ of sight that receives light through an aperture and focuses it through a lens, projecting it on a photoreceptor field.

Genes whose perturbation gives this phenotype (11):
- adcyap1a (adenylate cyclase activating polypeptide 1a): (disrupted) WT + MO1-adcyap1a + MO2-adcyap1a ZDB-PUB-060816-2
- adcyap1b (adenylate cyclase activating polypeptide 1b): (disrupted) WT + MO1-adcyap1b + MO2-adcyap1b ZDB-PUB-060816-2
- alox12 (arachidonate 12-lipoxygenase): (disrupted) AB + MO1-alox12 ZDB-PUB-111207-10; (disrupted) AB + MO2-alox12 ZDB-PUB-111207-10
- arl6ip1 (ARL6 interacting reticulophagy regulator 1): (arrested) AB + MO2-arl6ip1 ZDB-PUB-090105-14; (arrested) AB + MO1-arl6ip1 ZDB-PUB-090105-14
- atat1 (alpha tubulin acetyltransferase 1): (disrupted) WT + MO1-atat1 ZDB-PUB-100929-8
- gpatch3 (G-patch domain containing 3): (disrupted) TU + MO1-gpatch3 ZDB-PUB-170412-5
- mctp2b (multiple C2 domains, transmembrane 2b): (disrupted) AB + CRISPR1-mctp2b + CRISPR2-mctp2b + CRISPR3-mctp2b ZDB-PUB-200201-3
- plxna1a (plexin A1a): (decreased process quality) AB/TL + MO2-plxna1a ZDB-PUB-210601-8
- serpine3 (serpin peptidase inhibitor, clade E (nexin, plasminogen activator inhibitor type 1), member 3): (decreased process quality) serpine3<cbg18/cbg18> (AB) ZDB-PUB-220622-66; (decreased process quality) serpine3<cbg17/cbg17> (AB) ZDB-PUB-220622-66
- ssrp1a (structure specific recognition protein 1a): (disrupted) ssrp1a<s819/s819> ZDB-PUB-130408-7
- vwc2l (von Willebrand factor C domain containing 2 like): (disrupted) WT + MO2-vwc2l ZDB-PUB-091101-10; (disrupted) WT + MO1-vwc2l ZDB-PUB-091101-10

Further genes annotated to more specific terms (253):
ahi1, foxl1, rpgrip1, sec13, ptk2ab, zic1, prickle2b, prpf31, kif3b, tfap2a, dkk3b, glis2b, dmbx1a, popdc1, mib1, yap1, bicdl1, pitx3, pde6d, cryaa, znf703, id2a, sox21b, gdf6a, mipa,
plxna2, inpp5e, toporsa, cactin, lrp2a, dnmt3bb.2, obscnb, atp6v1f, occ, tpp1, suv39h1a, mab21l1, efnb2a, mcrs1, chaf1b, dnmt3bb.1, crim1, cplx4a, agrn, irx7, hspa8, dre-mir-19b, marcksa, lama1, dct,
chd7, lum, ntn1a, ran, nup107, prps1a, rab11fip4a, atxn7, epb41l5, sacs, hmx1, paf1, rarga, cdk5, vars1, atp6v0d1, cerkl, six6b, cldn3c, smarca4a, fut8a, dharma, ptch1, dry, plaat1,
cdh4, ctnnb2, cdipt, six7, thrb, reep6, eftud2, abhd12, fkrp, armc9, shha, med14, fn1a, crb2a, emx2, vhl, pax2a, mmp14a, tatdn1, six6a, lmo2, alcama, nek2, wnt5b, lepa,
sf3b4, dnmt1, rnf2, cdk5r2a, crkl, hist2h3ca1, itga5, draxina, tbcd, meis1b, vsx2, apc, sufu, wnt11f2, smo, foxe3, cep290, top2a, foxd1, wdr17, ryk, nphp4, stra6l, cenpw, traf4a,
hes4, bcor, cryaba, prpf3, znf503, dio3b, il7r, sema6a, alx1, ca14, atp6v1h, crk, tcf4, rpgrb, slbp, dnase1l1l, slc12a5b, bbs1, inpp5ka, cdh2, dctn1a, cdh6, gja8b, tln1, atoh7,
otx2b, foxd3, ranbp9, psmd6, cyfip2, rab18b, gnl2, pals1a, adamts16, wdr43, atp6v1e1b, exoc5, ncapg, epha2b, atp6ap1b, fto, pard3ab, dag1, ankrd33aa, rx1, plod3, csf1ra, ahctf1, ift54, pcsk7,
ankrd33ab, sema4aa, ptpra, celf1, ndr2, fzd8a, fgf8a, rbm24a, smarca5, foxg1a, znf408, wdr36, tuba1a, atp6v0e1, pde6c, prkci, kif7, kars1, irx2a, foxc1a, lamb1a, pitx2, mipb, rbp4l, gart,
wars1, rp2, dhx32b, rax, mab21l2, ocrl, bcl6aa, doy, adamts10, gnl3, lepr, ipo13b, mdka, smad5, cdk5r1b, sema6ca, atp6ap2, birc5b, atp6v0ca, paics, plk1, bbs9, dync1h1, egr1, p4htmb,
dnajb1a, mych, pax6b, iqce, chm, hsf4, ift70, rerea, atoh8, eys, lgsn, tdgf1, vps45, nr2e3, cryabb, insm1a, tbl3, unc45b, slc16a2, dmbx1b, cdh11, llgl1, fzr1a, fgfrl1a, hdac1,
irx1a, poc1b, dusp26

Identifier: GO:0043010
Parent terms: is a eye development
Child terms with annotated genes: lens development in camera-type eye (48); embryonic camera-type eye development (44); camera-type eye morphogenesis (195); retina development in camera-type eye (188); cornea development in camera-type eye (2)
